Transcription factor: ZNF141 (zinc finger protein 141)
Species: Homo sapiens
Database: ChEA3, ARCHS4 co-expression library
Content: the 300 genes whose expression follows the factor's most closely across public RNA-seq samples

Co-expressed genes (300):
U2AF2, SDF4, SZRD1, GANAB, ZBTB8B, BAG6, CHMP4B, ZNF891, RAB1B, HDGF, NFE2L1, PRPF19, FAM221A, CAPNS1, PRKCSH, RAB5C, NUCB1, LRRC59, UPF1, MGAT4B, TRAF7, YKT6, NACC1, NELFB, P4HB,
MOGS, ZNF850, GNB1, ZNF506, ZNF793, ATXN7L3, GNB2, APH1A, TCF23, ZNF713, ZNF431, OLA1P3, ZNF814, PCDHA4, CCDC122, CENPB, PRRC2A, MINK1, SEC61A1, MPV17L, PTPA, ARHGDIA, EIF4G1, SPATA6L, DVL1,
PRKACA, TAOK2, RAB35, AP4S1, ODF2L, GRINA, AKT1, MCF2L2, INPPL1, LHFPL5, VARS1, ZNF382, POU5F2, SLC4A2, AKAP5, ISY1-RAB43, ARF3, ZNF674, ERF, CA5A, IRAK1, HNRNPL, ACTN4, LAMP1, GLB1L3,
SLC39A7, AKT1S1, EIF4E, SCAF1, TMEM259, DNAJC5, TMED9, TRIM73, WDR1, CLUH, ZNF483, IZUMO2, KIR3DX1, ATP1A4, PKM, ZNF8, UBE2M, GTF2IRD2, LRRC57, PPP5D1P, LASP1, TPD52L2, LRIG2, TFE3, ORC4,
HCAR1, FLII, BSG, PPP6R1, N4BP2L2, PSMD3, SCRIB, ZNF556, TSLIG3C, NANOG, GIPC1, TIGD1, ZNF273, OR7D2, NOP9, INTS1, CLPTM1, PES1, HELB, MMS22L, USP5, ASPA, ZNF774, MYO1C, CDC42BPB,
CIC, SH3BP5L, HIRA, ARFGAP1, RPAP2, FAM168B, EIF5A, NIBAN2, PLXNB2, CTDNEP1, HNRNPUL1, CFAP69, NPFFR1, HNRNPUL2-BSCL2, ZNF675, MAZ, CARM1, RPS6KA4, INTU, ZNF598, FOXL2NB, KLF16, GABPB2, ATN1, MLLT1,
CA5B, RER1, EEF2, ZNF626, PKD1L2, ZNF665, RHOC, SBF1, TRIM28, RNF187, NOMO2, AP2M1, FAM228B, TMEM236, HTN1, HNRNPUL2, EYS, PPP1R9B, PDE4C, CNKSR3, INF2, TLE5, SSBP2, PCDHA9, ACBD7,
ZNF876P, FAM120A, CYP3A43, KDM5C, ZNF519, CSNK1G2, ACOT11, MFN2, AGO3, NUGGC, RNFT2, ZDHHC15, ANKRD52, RDH13, NXNL2, ATAD3A, FGF13, PSPN, SMG5, ZDHHC5, SNRNP70, CAPN1, TEX9, ZNF708, GSK3A,
SLFN12L, CATSPERG, ZNF829, ATP1A1, MRPS17P1, CHPF2, ZNF100, TLCD2, PLEKHM2, MBD5, RO60, ZFP14, ZNF738, EIF4H, MYH9, EFCAB6, RAD23B, ZNF529, ADAMTSL3, ZBTB8A, CERS2, ZNF587, GALR1, F2RL3, NMNAT1,
MORN3, FBRS, NDST1, FSIP2, LZTS2, PBX2, RRN3P1, AP1S1, COX18, ABL1, HDLBP, ESRRA, FRK, SH2D3A, ASB3, CNOT12, ANAPC2, BTBD2, NPAP1, TMEM105, SCYL1, LMNB2, TCEANC2, MAP7D1, ZNF785,
MIPOL1, PCBD2, ZNF37BP, KIF1C, CRTAP, MAP2K2, PPP1R14B, PTPN23, RGPD5, CFL1, TNRC6B, SND1, CANT1, WTIP, ZNF865, SKI, TKT, PCNX3, LRRD1, ZNF253, DAZAP1, METTL6, PTGR2, ZNF716, SLC12A4,
SART1, XKR9, SPINK9, IRAK1BP1, ADGRD2, TMEM68, PCDHGA8, ZNF787, ABCA9, STRN4, GPR107, TBC1D9B, ZDHHC8, FAM227A, CCDC30, ZNF471, ADAM15, PPP1R12C, CYP27C1, LRP10, ZBTB25, CORO1B, ZNF486, PGAP6, ZC3H7B
